positive regulation of Notch signaling pathway
Gallus gallus, Gene Ontology annotations

Any process that activates or increases the frequency, rate or extent of the Notch signaling pathway.

Identifier: GO:0045747
Synonyms: positive regulation of N signaling pathway; positive regulation of N signalling pathway; positive regulation of Notch signalling pathway; up regulation of Notch signaling pathway; up-regulation of Notch signaling pathway; upregulation of Notch signaling pathway
Parent terms: is a regulation of Notch signaling pathway; is a positive regulation of signal transduction
Regulates: positively regulates Notch signaling pathway
Aspect: biological process
Evidence codes: IBA biological aspect of ancestor; IEA electronic annotation; IMP mutant phenotype

Genes annotated directly (2):
- RECK (reversion inducing cysteine rich protein with kazal motifs): involved in, IMP PMID:23329048
- TM2D3 (TM2 domain containing 3): involved in, IBA; IEA

Genes annotated directly: involved in, IEA (16):
- AAK1 (AP2 associated kinase 1)
- CCN3 (cellular communication network factor 3)
- DLL4 (delta like canonical Notch ligand 4)
- EPN2 (epsin 2)
- GATA5 (GATA binding protein 5)
- HES1 (hes family bHLH transcription factor 1)
- IL6ST (interleukin 6 signal transducer)
- ITGB1BP1 (integrin subunit beta 1 binding protein 1)
- JAG1 (jagged canonical Notch ligand 1)
- JAG2 (jagged canonical Notch ligand 2)
- PDCD10 (programmed cell death 10)
- RHBDF2 (rhomboid 5 homolog 2)
- SRC (SRC proto-oncogene, non-receptor tyrosine kinase)
- TGFB2 (transforming growth factor beta 2)
- YAP1 (Yes associated protein 1)
- ZMIZ1 (zinc finger MIZ-type containing 1)

Genes annotated directly: involved in, IBA (5):
TM2D2, BMP2K, TM2D1, NEPRO, POGLUT1
